Disease: aggressive periodontitis 1
Species: Xenopus laevis
Database: Alliance of Genome Resources disease annotations
Description: A periodontitis that has material basis in homozygous mutation in the CTSC gene on chromosome 11q14.
Identifier: DOID:0061237
Synonyms: juvenile periodontitis; PDON1; prepubertal periodontitis
Parent terms: is a aggressive periodontitis
Evidence codes: IEA electronic annotation

Associated genes (2):
- ctsc.L (cathepsin C L homeolog): implicated via orthology, IEA based on CTSC (Hsa)
- ctsc.S (cathepsin C S homeolog): implicated via orthology, IEA based on CTSC (Hsa)
